microRNA set: cellular response to UV-C
Species: Homo sapiens
Database: miEAA, miRPathDB GO Biological process mature

microRNAs (7):
hsa-miR-185-5p, hsa-miR-222-3p, hsa-miR-223-3p, hsa-miR-300, hsa-miR-4531, hsa-miR-4697-3p, hsa-miR-605-5p
